Autosomal agammaglobulinemia ORPHA:33110
Homo sapiens, Enrichr library Orphanet Augmented 2021

Set type: genes associated with a disease
Resource: http://www.orphadata.org/

Genes (105):
- CD27 (CD27 molecule)
- PARVG (parvin gamma)
- FERMT3 (FERM domain containing kindlin 3)
- FGR (FGR proto-oncogene, Src family tyrosine kinase)
- FCER2 (Fc epsilon receptor II)
- NCKAP1L (NCK associated protein 1 like)
- CCDC88B (coiled-coil and HOOK domain protein 88B)
- MFNG (MFNG O-fucosylpeptide 3-beta-N-acetylglucosaminyltransferase)
- TAGAP (T cell activation RhoGTPase activating protein)
- SEPTIN1 (septin 1)
- SH2D3C (SH2 domain containing 3C)
- ZAP70 (zeta chain of T cell receptor associated protein kinase 70)
- P2RY10 (P2Y receptor family member 10)
- SIT1 (signaling threshold regulating transmembrane adaptor 1)
- CD52 (CD52 molecule)
- MS4A1 (membrane spanning 4-domains A1)
- CD300A (CD300a molecule)
- ARHGAP45 (Rho GTPase activating protein 45)
- SASH3 (SAM and SH3 domain containing 3)
- CD19 (CD19 molecule)
- CD79A (CD79a molecule)
- INPP5D (inositol polyphosphate-5-phosphatase D)
- GRAP (GRB2 related adaptor protein)
- P2RY8 (P2Y receptor family member 8)
- LAPTM5 (lysosomal protein transmembrane 5)
- IGHG2 (immunoglobulin heavy constant gamma 2 (G2m marker))
- CORO1A (coronin 1A)
- NAPSB (napsin B aspartic peptidase (pseudogene))
- TCL1A (TCL1 family AKT coactivator A)
- RASAL3 (RAS protein activator like 3)
- IGHGP (immunoglobulin heavy constant gamma P (non-functional))
- IL2RG (interleukin 2 receptor subunit gamma)
- SLAMF1 (signaling lymphocytic activation molecule family member 1)
- SELL (selectin L)
- CD48 (CD48 molecule)
- ITGB7 (integrin subunit beta 7)
- WAS (WASP actin nucleation promoting factor)
- IGHA1 (immunoglobulin heavy constant alpha 1)
- ARHGAP9 (Rho GTPase activating protein 9)
- IGHG3 (immunoglobulin heavy constant gamma 3 (G3m marker))
- LGALS9 (galectin 9)
- BLK (BLK proto-oncogene, Src family tyrosine kinase)
- LSP1 (lymphocyte specific protein 1)
- PLEK (pleckstrin)
- ACAP1 (ArfGAP with coiled-coil, ankyrin repeat and PH domains 1)
- IRAG2 (inositol 1,4,5-triphosphate receptor associated 2)
- NCF1B (neutrophil cytosolic factor 1B (pseudogene))
- SPI1 (Spi-1 proto-oncogene)
- CD244 (CD244 molecule)
- NKG7 (natural killer cell granule protein 7)
- MAP4K1 (mitogen-activated protein kinase kinase kinase kinase 1)
- S1PR4 (sphingosine-1-phosphate receptor 4)
- ITGAL (integrin subunit alpha L)
- BTK (Bruton tyrosine kinase)
- NCF1 (neutrophil cytosolic factor 1)
- WDFY4 (WDFY family member 4)
- TBC1D10C (TBC1 domain family member 10C)
- MYO1G (myosin IG)
- CD37 (CD37 molecule)
- CD86 (CD86 molecule)
- AKNA (AT-hook transcription factor)
- CD53 (CD53 molecule)
- MZB1 (marginal zone B and B1 cell specific protein)
- GPR174 (G protein-coupled receptor 174)
- ARHGAP25 (Rho GTPase activating protein 25)
- CEACAM21 (CEA cell adhesion molecule 21)
- ARHGAP30 (Rho GTPase activating protein 30)
- TRAC (T cell receptor alpha constant)
- LY86 (lymphocyte antigen 86)
- IKZF1 (IKAROS family zinc finger 1)
- IGHM (immunoglobulin heavy constant mu)
- BIN2 (bridging integrator 2)
- PTPRCAP (protein tyrosine phosphatase receptor type C associated protein)
- IGLL5 (immunoglobulin lambda like polypeptide 5)
- IGLC2 (immunoglobulin lambda constant 2)
- HCLS1 (hematopoietic cell-specific Lyn substrate 1)
- NCF1C (neutrophil cytosolic factor 1C (pseudogene))
- CYTIP (cytohesin 1 interacting protein)
- CSF2RB (colony stimulating factor 2 receptor subunit beta)
- STAP1 (signal transducing adaptor family member 1)
- TMC8 (transmembrane channel like 8)
- IRF8 (interferon regulatory factor 8)
- IGHA2 (immunoglobulin heavy constant alpha 2 (A2m marker))
- ARHGAP4 (Rho GTPase activating protein 4)
- IGHD (immunoglobulin heavy constant delta)
- PIK3R1 (phosphoinositide-3-kinase regulatory subunit 1)
- LTB (lymphotoxin beta)
- PNOC (prepronociceptin)
- JCHAIN (joining chain of multimeric IgA and IgM)
- DEF6 (DEF6 guanine nucleotide exchange factor)
- IGLL1 (immunoglobulin lambda like polypeptide 1)
- SNX20 (sorting nexin 20)
- SLAMF6 (SLAM family member 6)
- CD79B (CD79b molecule)
- TTC24 (tetratricopeptide repeat domain 24)
- LRRC8A (leucine rich repeat containing 8 VRAC subunit A)
- IGKC (immunoglobulin kappa constant)
- NCF4 (neutrophil cytosolic factor 4)
- BLNK (B cell linker)
- TRAF3IP3 (TRAF3 interacting protein 3)
- PIK3R6 (phosphoinositide-3-kinase regulatory subunit 6)
- IGLC1 (immunoglobulin lambda constant 1)
- TCF3 (transcription factor 3)
- IGLC3 (immunoglobulin lambda constant 3 (Kern-Oz+ marker))
- IGHG1 (immunoglobulin heavy constant gamma 1 (G1m marker))
